Organism: Homo sapiens
Source: Probes & Drugs

Targets (18):
- LCK (LCK proto-oncogene, Src family tyrosine kinase): biochemical pActivity 7.0
- CSNK1A1 (casein kinase 1 alpha 1): biochemical pActivity 5.14
- GSK3A (glycogen synthase kinase 3 alpha): biochemical pActivity 4.89
- ABL1 (ABL proto-oncogene 1, non-receptor tyrosine kinase): biochemical pActivity 7.66
- FLT1 (fms related receptor tyrosine kinase 1): biochemical pActivity 5.51
- SRC (SRC proto-oncogene, non-receptor tyrosine kinase): biochemical pActivity 6.73
- PDGFRA (platelet derived growth factor receptor alpha): biochemical pActivity 7.35
- KDR (kinase insert domain receptor): biochemical pActivity 5.51
- CDK7 (cyclin dependent kinase 7): biochemical pActivity 4.25
- FYN (FYN proto-oncogene, Src family tyrosine kinase): biochemical pActivity 6.42
- CSNK1G2 (casein kinase 1 gamma 2): biochemical pActivity 5.14
- CSNK1G1 (casein kinase 1 gamma 1): biochemical pActivity 5.14
- GSK3B (glycogen synthase kinase 3 beta): biochemical pActivity 4.89
- FGFR1 (fibroblast growth factor receptor 1): biochemical pActivity 4.34
- FLT4 (fms related receptor tyrosine kinase 4): biochemical pActivity 5.51
- CSNK1D (casein kinase 1 delta): biochemical pActivity 5.14
- PDGFRB (platelet derived growth factor receptor beta): inhibitor; biochemical pActivity 8.38
- CSNK1E (casein kinase 1 epsilon): biochemical pActivity 5.14

Compound: JNJ-10198409
